CREM (cAMP responsive element modulator)
Homo sapiens, ChIP-Atlas target genes

Method: ChIP-seq peaks within 1 kb of the transcription start site, averaged over public experiments; at most 1,000 genes are listed

Genes ranked by mean peak score (1000):
ACOX3, CWC25, TRMT44, RBM42, CCDC86, FAM149B1, ECD, MRM3, GLOD4, NOC4L, DDX51, TBL3, MRPL55, MAGOHB, TRMT61B, HAUS5, RANBP6, RPS6KB2, FANCD2, SSNA1, ANAPC2, RLF, SPTLC1, NUP153, RRM1,
TRIAP1, CCDC59, GTF2H3, EIF2B1, ZNF721, PIGG, BDP1, TMEM208, FBXL9P, COPS8, ZNF268, IPO11, NOP9, DHRS1, ZNF26, LDAH, AASDH, TRUB1, MAGOH, MED9, MTHFSD, C1D, PHF7, BAP1, PPIL4,
IDH3B, AP2B1, MRPL2, KLC4, MED27, ADPGK, THUMPD1, NUP214, ORMDL3, MAP3K7, AP5S1, RANBP2, DUS2, DDX28, NOL10, SLC35E1, SRSF11, LRRC40, TMEM230, OXNAD1, DPH3, NUFIP1, GPALPP1, ZNF426, TTC1,
WFDC3, DNTTIP1, ATXN1L, NDC80, METTL4, DHDDS, QTRT2, CCDC191, FBXW7, UQCC4, RPL9, MAPKAPK5, LIAS, WDR53, FBXO45, SSU72, CHMP4B, NPHP1, TUBGCP6, EXOSC9, POLR1F, COMMD1, CCT4, RNPS1, APTX,
RPIA, SNRPB2, GHITM, RPS8, WDR4, PWP1, POMZP3, CENPW, MMUT, CENPQ, RAD18, CCDC124, BET1, NAT10, THOC1, PGBD4, EMC7, CDADC1, CHMP1B, ABT1, SF3B6, FAM228B, DYNLT2, ERMARD, FBXW9,
SRRD, HPS4, EMC4, SNRPC, TRMT5, SLC38A6, PPWD1, CENPK, NFX1, BOD1, SCFD2, CCNA2, NUP155, ING4, RNF139, ZNF2, CMTR1, KPTN, PELP1, ZNF133, ZNF614, WASHC5, NSMCE2, WDR75, SF3B5,
TFPT, PRPF31, TTI1, RPRD1B, PABIR1, AOPEP, MED20, BYSL, CDK11A, UBR4, PINX1, CHLSN, KIF15, KIAA1143, MIA3, FASTKD4, UBE4A, TUFM, SH2B1, ZFPL1, CDCA5, LANCL2, ZNG1B, GTPBP10, CFAP410,
DDX19A, TBC1D22A, NOLC1, CLPB, NAF1, ZNG1E, ZNG1C, DHX40, PPIG, ZNF805, FDXR, FCF1, AREL1, ACAD9, RTF2, ZNF501, FBXL18, EFTUD2, DNAAF19, TRAK2, STRADB, PAK1IP1, C6orf52, PUM3, RPL23,
CTDP1, SPHK2, RPL18, ATG5, ABCF2, RMDN3, PFAS, SETD3, CCNK, ADAR, MUL1, NCAPH2, LMF2, CAAP1, SMU1, ZNG1F, IFRD2, MED6, EIF2S2, POLR1H, PSMB2, BRMS1, MBIP, TOMM6, N4BP1,
SKIC2, NELFE, NDUFB6, BCL2L2-PABPN1, BCL2L2, FDXACB1, CFAP68, TSLIG2, SUPV3L1, TNFAIP1, IFT20, RPL6, PTPN11, ZNG1A, ANAPC10, ABCE1, OGDH, ANKRD17, SESN1, CEP57L1, RFC1, RNASEH1, VPS4B, SLC71A2, KLHDC4,
MFN2, PSME3, BLOC1S5, SLC35F5, SLC25A3, GEMIN6, TAF11, NUP133, ZNRD2, FEM1A, SMPD4, MZT2B, ZNF576, IRGQ, SLC71A3P, GAN, SECISBP2, CNOT1, ZNF23, PDCD7, CDK11B, XAB2, PHF5A, ACO2, ZNF304,
POLR2K, NUP42, MRPS17, ZNF384, SERP1, EIF2A, ATG16L1, TFIP11, MDN1, TBP, PSMB1, NCBP2AS2, NCBP2, MRPL4, DNTTIP2, RNF166, CTU2, RALGAPA1, ICE1, C8orf33, NDUFA10, TMUB2, PLAA, IFT74, SRPRA,
PKN2, ERCC5, NELFA, WDR74, NDUFV1, AP1G1, MRPL21, IGHMBP2, DNAJC30, BUD23, HOMER1, ATP9B, TMEM183A, SPTY2D1, SPRYD4, LARS1, SAP30BP, RECQL5, VPS37A, CNOT7, COX18, STK16, GLB1L, ZNF593, C1orf232,
ERLIN2, ZC3H3, PIGU, HINT3, PISD, PEX10, MVK, UTP15, TMEM101, ANKRA2, PDE4A, ZC3H18, WDR48, SCN11A, TMEM203, NDOR1, ZNF547, TRAPPC2B, PSTK, TRMT10C, GAR1, RNMT, MIMS1, ZNF335, RPL24,
KAT8, FAF1, CWF19L1, ZCCHC9, EDC3, FASTKD1, TPT1, ARHGEF7, RBKS, BABAM2, ZNF140, CLPTM1L, LAMTOR5, WHR1, DXO, PRPF4, CDC26, MECR, TMEM115, ATAD3B, LRRC57, HAUS2, CALCOCO1, ZNF653, TIMM13,
GUF1, COQ7, CHMP4A, RFT1, TPR, RBM18, ODR4, MRRF, DDX49, COPE, CCAR2, SNF8, KLHL7, TRIM52, AIRIM, INTS12, GSTCD, PEF1, TIMM10B, ARFIP2, SIRT2, NFKBIB, PIK3R4, LONP1, CATSPERD,
ELP1, ABITRAM, USP36, CCNL1, UFSP2, TMEM147, ZC3H13, TUT1, THAP4, CCP110, ATG4B, RABL3, GTF2E1, ZNF79, FAHD2A, CCNT2, ZSCAN22, ZNF263, ILRUN, GTF3C2, DHX36, BRCA1, ELOC, PPP4R3A, IFT172,
DRC8, PRPF6, SLC9B1, MZT2A, DUS4L-BCAP29, DUS4L, COG5, SNAPC5, ZBTB21, METTL1, EEF1AKMT3, ATG7, VCPKMT, SELENOK, ATRIP, USP14, PNPLA6, TRMT10A, MTTP, MMACHC, CCDC163, RPLP2, USP8, ZBED8L, AMN1,
ZNF830, CCT6B, EIF1, RPP14, HTD2, C9orf72, UBAC1, DCAF1, SIVA1, FBXW2, C12orf43, UCKL1, HPS5, GTF2H1, GARS1, RPS3, DYNC1I2, ZFYVE1, SIKE1, PRKRIP1, XPNPEP3, ST13, OTUD6B, SENP2, RPUSD2,
RNF141, ATAD3A, TBCCD1, DNAJB11, SCNM1, LYSMD1, CCNT1, ADAT1, ZGRF1, LARP7, CCDC174, BICD2, NOP58, DNAJB12, STX4, RBM22, CYCS, WDHD1, SOCS4, MRPL24, BRAF, KDM5A, CCDC77, NRAS, TM9SF4,
PAK1, SPSB3, VIPAS39, AHSA1, ZNF628, TRMO, JOSD2, BCAS2, TOP2B, ZNF266, OXSR1, MIB2, RAD23A, SLC35B1, DDX18, GTF2B, ENDOV, TTLL5, ERG28, RPS28, NDUFA7, STX18, PRCC, CYP46A1, RPS29,
KLHL12, ELOVL5, SLC35B4, FAU, FBXL19, CCDC150, NARS1, PSKH1, LUC7L, SPACA9, RRP1, AK8, TMEM217, TBC1D22B, UBAP2, GPAM, POT1, PPP1R12C, CWC22, KBTBD6, UBR2, CCDC90B, METTL25B, ISG20L2, TXN2,
HES4, PRMT9, S100A8, PURB, PPP1R12B, ZNF444, METTL14, VPS37B, SLC25A16, TMEM222, SLC30A9, AP2S1, ZBTB11, EXOC6B, NGDN, ZNF460, RPL12, LRSAM1, PES1, ZNF548, RPL8, ZFYVE28, CFAP99, UMPS, RAB5IF,
CSTF1, AURKA, PRPF38A, ORC1, FAM53C, CDC25C, RPS13, ZNF337, NRDC, ZNF367, MXI1, TSSC4, BANP, TMEM198, CHPF, MAP3K13, ZNF561, PHB2, THRAP3, RPS2, STAU1, DDX27, SCAF11, RFX1, SPATA7,
RAB8B, RPL27, RPS27, PPP2R3B, ELP5, CTDNEP1, UBQLN1, PROSER1, NHLRC3, RPL34, BLTP1, B2M, NPRL2, CYB561D2, DDX19B, PAFAH2, PRRT1, PPT2, AURKAIP1, RAB11B, STRAP, TMEM237, DDX23, CCNI, UBA52,
HECA, PEX12, CFAP263, TPD52L2, ING3, RFC3, XRN2, NUMA1, LRTOMT, RCE1, PARD6A, ACD, RABGEF1, ZDHHC3, NAA40, EXOSC7, TPP1, LONP2, ABCC11, ZNF225, OSBPL8, ZFAND2A, MANBAL, SNX17, EIF2B4,
SENP5, ALS2, TMEM127, CIAO1, CHMP7, TMEM259, UTP11, UNK, AFTPH, EIF3CL, EIF3C, XRCC2, ADO, NSUN6, YWHAQ, USP48, PARP2, PSMD3, DYNC2LI1, EDF1, ZNF543, ZNF180, TMTC4, C1orf74, MTF1,
TRMT2A, RANBP1, PHF12, SDE2, ELL2, PRR3, GNL1, FAM177A1, FAM76A, TMEM128, STEEP1, FDPS, STK38L, MED30, EPN1, MICOS13, HSD11B1L, MAD2L1BP, GTPBP2, NUDT18, POGZ, LOC102724594, U2AF1, LRRC59, ZCRB1,
PPHLN1, ZFC3H1, THAP2, NHP2, ZDHHC7, TSG101, PSMB8, NUDCD1, SGTA, SOS1, BRMS1L, ZNF200, UQCRQ, LOXL3, GDF9, DOK1, C11orf65, YTHDC1, TSPAN31, SMARCAL1, TPM3, HIRIP3, LRRC8A, KYAT1, JOSD1,
LSM2, PCBP2, UBL3, RPS7, CCNH, SCAF1, PRMT3, JARID2, RRP1B, HSF2BP, ZNF181, GOLGA1, MRPS21, NXF1, CLN5, KAT7, CAMLG, CACYBP, ZZEF1, CYB5D2, CDC42, SRSF5, B3GAT3, VAMP3, H2BC15,
H2AC15, ST3GAL2, PRSS27, POLR2M, NDUFB5, MRPL47, NEK1, DHX33, UCHL5, RO60, ATP5F1D, MCM10, FBXL20, TSFM, DDX42, CCDC47, B3GALNT2, USP16, MAP2K1, GPKOW, GPS2, RBM15B, ZNF121, TMTC3, CEP290,
COX7C, XRN1, ZNF778, GNAS, COPS7A, FAM174A, ARMC5, ISY1-RAB43, ISY1, DFFA, KAT5, MKS1, LTN1, ZNF394, SPATA2, SNX5, MGME1, C5orf15, SRFBP1, ZNF749, MARCHF5, CPEB3, TTC13, KICS2, FAM156B,
FAM156A, YJU2, C16orf46, BUB1B, UBE2H, IQCC, VPS52, RPS18, NIPA2, CBR4, HAT1, ZNF562, ZNF165, HIKESHI, BOD1L1, WDR18, LMBR1, RPL13A, PPP6C, SEC13, RFC4, PSMC4, SSBP1, ICE2, SYMPK,
FOXA3, BTRC, ZNF138, RPS26, DCP1A, ROMO1, NFS1, RPL5, CENPE, MRPL12, TBC1D15, RNH1, PHOSPHO2, CFAP210, OPA3, TPP2, ZSWIM7, TTC19, CXXC1, COX14, TVP23B, GSPT1, TTC16, PTRH1, C19orf53,
NR1H2, VCP, PNKD, AAMP, PDE7A, USP42, ZSWIM6, TOX4, RAB2B, PPIL3, NIF3L1, RABAC1, PGAP2, CDC5L, ZNF224, SKIC8, SKP2, PPRC1, LMBRD2, ANKS1A, CENPBD1P, PCID2, GTPBP4, CUL4A, APMAP,
TSNAXIP1, RANBP10, NBEAL1, ARF4, CHUK, ZNF589, TIMM22, UBN2, RPA2, NBR1, MTRNR2L2, FAM131A, ATF6, TMF1, LEMD3, SGF29, AHCYL1, FKBPL, DIABLO, RSL1D1, M6PR, KLRG1, XRCC6, DESI1, TBCK,
AIMP1, RPL31, SUPT6H, SDF2, COX8A, ZNF189, MRPL50, ETF1, TXNL4B, DHX38, ISCU, BRD10, ZNF222, LOC100421372, HSPA14, CDNF, SMN2, SMN1, EXO1, ZNF230, IPPK, RALBP1, APOC1, PACRGL, ZNF550,
OSGEPL1, METTL3, IMPDH2, RING1, CALR3, C19orf44, TRAPPC3, ATP5MC1, CMSS1, KIFC1, EIF3H, NIP7, COG8, ZSCAN21, TTLL11, SENP3, NOP53, MORF4L1, RBM23, MRPS15, WDR81, RNF20, TFCP2, SLX1B, SLX1A,
BOLA2B, BOLA2, SLC35A4, APBB3, STXBP3, NOAZFP, CLP1, FAM168A, WARS2, AIG1, SEC31A, SUMO1, SLC25A36, RAB21, ZNF56P, NFKBIL1, ATP6V1G2, FZR1, ATP2B1, RBM6, MED15, BOLA2-SMG1P6, TCEA2, TCF3, EXOC4,
CD2BP2, NECAP1, ZNF25, MTURN, CCDC28A, PRKCSH, NTAN1, ODAD3, TIMM44, GRWD1, CLEC16A, TXNL1, E4F1, GCDH, ZNF668, ZNF646, UQCC6, FMC1-LUC7L2, FMC1, TMEM9B, SF3A1, CCDC157, BCL10, ELK4, VMP1
